# endocrine system

Organism: Danio rerio
Source: ZFIN single-gene phenotypes, by affected structure or process
Aspect: zebrafish anatomy
Further genes annotated only to more specific terms: 589

Anatomical system that produces, transports and secretes peptides.

Genes whose perturbation gives this phenotype (3):
- jag1a (jagged canonical Notch ligand 1a): (has fewer parts of type thyroid follicle) WT + MO4-jag1a ZDB-PUB-121005-12
- jag1b (jagged canonical Notch ligand 1b): (has fewer parts of type thyroid follicle) WT + MO3-jag1b ZDB-PUB-121005-12; (has fewer parts of type thyroid follicle) jag1b<b1105/b1105> ZDB-PUB-121005-12
- tpo (thyroid peroxidase): (has extra parts of type thyroid follicle) tpo<zf3605/zf3605> (TU) ZDB-PUB-220405-2

Identifier: ZFA:0001158
Parent terms: is a anatomical system
Child terms with annotated genes: epiphysis (21); hypophysis (57); ovary (102); testis (99); head kidney (55); thyroid follicle (18); thyroid primordium (10); pancreatic system (310); endocrine cell (94)
